null syndrome
Homo sapiens, GenCC gene-disease validity submissions

Identifier: MONDO:0017225

Genes (1):
- PLP1 (proteolipid protein 1): supportive (x-linked, Orphanet) PMID:20301361
